# NADPH-iron-sulfur [2Fe-2S] protein oxidoreductase activity

Organism: Xenopus tropicalis
Source: Gene Ontology annotations
Aspect: molecular function
Evidence codes: IEA electronic annotation

Catalysis of the reaction: 2 oxidized [2Fe-2S]-[protein] + NADPH = 2 reduced [2Fe-2S]-[protein] + NADP+ + H+.

Genes annotated directly (1):
- ndor1 (NADPH dependent diflavin oxidoreductase 1): enables, IEA

Identifier: GO:0160246
Parent terms: is a oxidoreductase activity, acting on iron-sulfur proteins as donors, NAD or NADP as acceptor
